OR4S2 (Homo sapiens): relations recorded in curated interaction databases

OR4S2 interacts with ADAM10 (BioGRID) [PMID 22939629]; NDUFS6 (BioGRID) [PMID 22939629]; NEDD8 (BioGRID) [PMID 22939629].